# Benztropine mesilate

Organism: Homo sapiens
Source: DSigDB
Evidence: approved drug, PubChem bioassay activity

Targets (4):
- PTGER2 (prostaglandin E receptor 2)
- TDP1 (tyrosyl-DNA phosphodiesterase 1): Potency 6.6838 uM
- CYP2D6 (cytochrome P450 family 2 subfamily D member 6 (gene/pseudogene)): Potency 1.2589 uM; Potency 1.9953 uM
- CHRM1 (cholinergic receptor muscarinic 1)
